negative regulation of cell migration involved in sprouting angiogenesis (GO:0090051)
Homo sapiens, miEAA, GO Annotations indirect mature

microRNAs (426):
hsa-miR-211-3p, hsa-miR-3913-5p, hsa-miR-302c-5p, hsa-miR-6847-5p, hsa-miR-3179, hsa-miR-1297, hsa-miR-214-3p, hsa-miR-148a-3p, hsa-miR-152-3p, hsa-miR-483-5p, hsa-miR-139-5p, hsa-miR-331-5p, hsa-miR-198, hsa-miR-195-5p, hsa-miR-31-3p, hsa-miR-4302, hsa-miR-8084, hsa-miR-6876-5p, hsa-miR-4276, hsa-miR-4517, hsa-miR-7110-3p, hsa-miR-4520-3p, hsa-miR-3665, hsa-miR-6873-5p, hsa-miR-637,
hsa-miR-6816-3p, hsa-miR-133a-5p, hsa-miR-6511a-5p, hsa-miR-144-3p, hsa-miR-3133, hsa-miR-3612, hsa-miR-1273h-5p, hsa-miR-6845-5p, hsa-miR-7844-5p, hsa-miR-4536-5p, hsa-miR-570-3p, hsa-miR-5683, hsa-miR-7855-5p, hsa-miR-3658, hsa-miR-6512-3p, hsa-miR-765, hsa-miR-145-5p, hsa-miR-425-5p, hsa-miR-4721, hsa-miR-1231, hsa-miR-4687-3p, hsa-miR-345-3p, hsa-miR-3646, hsa-miR-5008-5p, hsa-miR-137-3p,
hsa-miR-1224-5p, hsa-miR-7160-5p, hsa-miR-3149, hsa-miR-4432, hsa-miR-4723-3p, hsa-miR-3191-5p, hsa-miR-455-3p, hsa-miR-4753-3p, hsa-miR-4257, hsa-miR-4675, hsa-miR-26b-5p, hsa-miR-4789-3p, hsa-miR-4715-3p, hsa-miR-3122, hsa-miR-149-3p, hsa-miR-4756-5p, hsa-miR-1203, hsa-miR-6838-5p, hsa-miR-19b-3p, hsa-miR-490-3p, hsa-miR-16-5p, hsa-miR-383-3p, hsa-miR-4751, hsa-miR-181a-5p, hsa-miR-130b-5p,
hsa-miR-3121-3p, hsa-miR-4723-5p, hsa-miR-6849-3p, hsa-miR-5004-5p, hsa-miR-146a-5p, hsa-miR-6783-5p, hsa-miR-548c-3p, hsa-miR-6833-3p, hsa-miR-4679, hsa-miR-5089-5p, hsa-miR-335-5p, hsa-miR-362-3p, hsa-miR-5697, hsa-miR-1227-5p, hsa-miR-625-5p, hsa-miR-657, hsa-miR-6811-3p, hsa-miR-5003-5p, hsa-miR-411-3p, hsa-miR-6514-3p, hsa-miR-665, hsa-miR-1183, hsa-miR-6877-5p, hsa-miR-32-5p, hsa-miR-30e-5p,
hsa-miR-6853-3p, hsa-miR-326, hsa-miR-6740-3p, hsa-miR-4696, hsa-miR-92a-3p, hsa-miR-548h-3p, hsa-miR-3664-5p, hsa-miR-6827-3p, hsa-miR-34b-3p, hsa-miR-8089, hsa-miR-107, hsa-miR-7111-5p, hsa-miR-146b-5p, hsa-miR-4637, hsa-miR-24-3p, hsa-let-7f-5p, hsa-miR-5583-3p, hsa-miR-204-5p, hsa-miR-340-3p, hsa-miR-491-5p, hsa-miR-17-5p, hsa-miR-624-3p, hsa-miR-3943, hsa-miR-30c-5p, hsa-miR-663a,
hsa-miR-2278, hsa-miR-5011-5p, hsa-miR-9-5p, hsa-miR-4779, hsa-miR-3154, hsa-miR-650, hsa-miR-133b, hsa-miR-5680, hsa-miR-6733-3p, hsa-miR-379-3p, hsa-miR-138-1-3p, hsa-miR-203a-5p, hsa-miR-30d-5p, hsa-miR-6720-5p, hsa-miR-4495, hsa-miR-627-3p, hsa-miR-6788-5p, hsa-miR-4743-5p, hsa-miR-1827, hsa-miR-6825-5p, hsa-miR-125b-5p, hsa-miR-4452, hsa-miR-3183, hsa-miR-3140-3p, hsa-miR-103a-3p,
hsa-miR-6889-5p, hsa-miR-297, hsa-miR-6516-5p, hsa-let-7i-5p, hsa-miR-577, hsa-miR-340-5p, hsa-miR-4789-5p, hsa-miR-4528, hsa-miR-153-5p, hsa-miR-7106-5p, hsa-miR-519e-5p, hsa-miR-4755-5p, hsa-miR-1205, hsa-miR-504-3p, hsa-miR-509-3-5p, hsa-miR-130a-3p, hsa-miR-4295, hsa-miR-27b-3p, hsa-miR-4756-3p, hsa-miR-603, hsa-miR-214-5p, hsa-miR-4739, hsa-miR-29c-3p, hsa-miR-6756-5p, hsa-miR-20a-5p,
hsa-miR-6780a-5p, hsa-miR-98-5p, hsa-miR-3929, hsa-miR-541-3p, hsa-miR-330-3p, hsa-miR-130b-3p, hsa-miR-101-3p, hsa-miR-3936, hsa-miR-4640-5p, hsa-miR-449a, hsa-miR-1184, hsa-miR-335-3p, hsa-miR-320c, hsa-miR-6777-5p, hsa-miR-155-5p, hsa-miR-103a-2-5p, hsa-miR-122b-3p, hsa-miR-4655-5p, hsa-miR-6508-3p, hsa-miR-4313, hsa-miR-6884-5p, hsa-miR-5088-3p, hsa-miR-2054, hsa-miR-935, hsa-miR-6762-5p,
hsa-miR-21-3p, hsa-miR-211-5p, hsa-miR-206, hsa-miR-6754-5p, hsa-miR-29a-3p, hsa-miR-6086, hsa-miR-424-5p, hsa-miR-6800-3p, hsa-miR-122-5p, hsa-miR-4741, hsa-miR-4787-3p, hsa-miR-6852-5p, hsa-miR-4446-3p, hsa-miR-3934-5p, hsa-miR-592, hsa-miR-6766-5p, hsa-miR-203a-3p, hsa-miR-1277-5p, hsa-miR-6506-5p, hsa-miR-1471, hsa-miR-498-5p, hsa-miR-497-5p, hsa-miR-6881-5p, hsa-miR-1233-5p, hsa-let-7a-5p,
hsa-miR-516b-5p, hsa-miR-567, hsa-miR-3689a-3p, hsa-miR-380-3p, hsa-miR-4768-5p, hsa-miR-200b-3p, hsa-miR-200b-5p, hsa-miR-6513-5p, hsa-miR-219a-1-3p, hsa-miR-3941, hsa-miR-1-3p, hsa-miR-320a-3p, hsa-miR-6817-3p, hsa-miR-6785-5p, hsa-miR-1343-5p, hsa-miR-17-3p, hsa-miR-4776-3p, hsa-miR-5007-3p, hsa-miR-483-3p, hsa-miR-6730-5p, hsa-miR-6769a-5p, hsa-miR-30b-3p, hsa-miR-4520-2-3p, hsa-miR-4700-5p, hsa-miR-363-3p,
hsa-miR-4537, hsa-miR-3613-3p, hsa-miR-4525, hsa-miR-4458, hsa-miR-125a-3p, hsa-miR-623, hsa-miR-6499-3p, hsa-miR-4710, hsa-miR-301b-3p, hsa-miR-4418, hsa-miR-515-5p, hsa-miR-30a-5p, hsa-miR-3150a-3p, hsa-miR-218-5p, hsa-miR-607, hsa-miR-6509-5p, hsa-miR-1304-3p, hsa-miR-4793-5p, hsa-miR-1252-3p, hsa-miR-487b-3p, hsa-miR-4665-5p, hsa-miR-3680-3p, hsa-miR-132-3p, hsa-miR-6769b-5p, hsa-miR-185-5p,
hsa-miR-3065-5p, hsa-miR-5196-3p, hsa-miR-4653-3p, hsa-miR-128-2-5p, hsa-miR-4728-5p, hsa-miR-4684-5p, hsa-miR-1321, hsa-miR-6840-3p, hsa-miR-30c-2-3p, hsa-miR-6768-3p, hsa-miR-6778-5p, hsa-miR-1225-3p, hsa-miR-30c-1-3p, hsa-miR-26a-5p, hsa-miR-6761-3p, hsa-miR-1252-5p, hsa-miR-23b-3p, hsa-miR-301a-3p, hsa-miR-128-3p, hsa-miR-8485, hsa-miR-557, hsa-miR-200c-3p, hsa-miR-377-5p, hsa-miR-450b-5p, hsa-miR-3678-3p,
hsa-miR-5695, hsa-miR-3163, hsa-miR-887-5p, hsa-miR-7-5p, hsa-miR-6873-3p, hsa-miR-26b-3p, hsa-miR-135a-5p, hsa-miR-766-3p, hsa-miR-548z, hsa-miR-4450, hsa-let-7e-5p, hsa-miR-6504-3p, hsa-miR-135b-5p, hsa-miR-329-3p, hsa-miR-1275, hsa-miR-4667-5p, hsa-miR-124-3p, hsa-miR-31-5p, hsa-miR-4529-5p, hsa-miR-485-5p, hsa-miR-182-5p, hsa-miR-148b-3p, hsa-miR-221-3p, hsa-miR-4465, hsa-miR-30b-5p,
hsa-miR-296-5p, hsa-miR-4725-5p, hsa-miR-15b-5p, hsa-miR-125a-5p, hsa-miR-3158-5p, hsa-miR-5010-5p, hsa-miR-181b-5p, hsa-miR-30a-3p, hsa-miR-675-3p, hsa-miR-34a-5p, hsa-miR-548bb-3p, hsa-miR-34c-5p, hsa-miR-25-3p, hsa-miR-6883-5p, hsa-miR-454-3p, hsa-miR-4742-3p, hsa-miR-4519, hsa-miR-548d-3p, hsa-miR-509-5p, hsa-miR-186-5p, hsa-miR-764, hsa-miR-2053, hsa-miR-3666, hsa-miR-4476, hsa-miR-4456,
hsa-miR-939-5p, hsa-miR-4745-5p, hsa-miR-548ac, hsa-miR-766-5p, hsa-miR-619-5p, hsa-miR-7-2-3p, hsa-miR-1305, hsa-miR-367-3p, hsa-miR-6779-5p, hsa-miR-4726-5p, hsa-miR-7977, hsa-miR-6809-3p, hsa-miR-4533, hsa-miR-6799-5p, hsa-miR-4449, hsa-miR-6501-3p, hsa-miR-6870-5p, hsa-miR-375-3p, hsa-miR-33a-3p, hsa-miR-654-5p, hsa-miR-504-5p, hsa-miR-15a-5p, hsa-miR-128-1-5p, hsa-miR-410-3p, hsa-miR-1247-3p,
hsa-miR-4441, hsa-miR-519d-5p, hsa-miR-92a-2-5p, hsa-miR-6503-5p, hsa-miR-6125, hsa-miR-3529-3p, hsa-miR-4652-3p, hsa-miR-183-3p, hsa-miR-202-3p, hsa-miR-508-5p, hsa-miR-6763-5p, hsa-miR-10b-5p, hsa-miR-3689b-3p, hsa-miR-4753-5p, hsa-miR-3689c, hsa-miR-675-5p, hsa-miR-190a-3p, hsa-miR-3064-3p, hsa-miR-129-5p, hsa-miR-648, hsa-miR-1910-3p, hsa-miR-4722-5p, hsa-miR-19a-3p, hsa-miR-3182, hsa-miR-507,
hsa-miR-3187-3p, hsa-miR-1206, hsa-miR-5585-3p, hsa-miR-7-1-3p, hsa-miR-5698, hsa-miR-597-5p, hsa-miR-450a-1-3p, hsa-miR-4481, hsa-let-7b-5p, hsa-miR-4270, hsa-miR-4527, hsa-miR-3609, hsa-miR-586, hsa-miR-6769b-3p, hsa-miR-5006-3p, hsa-miR-6857-5p, hsa-miR-3175, hsa-miR-451b, hsa-let-7d-5p, hsa-miR-2467-3p, hsa-let-7g-5p, hsa-miR-4500, hsa-miR-1277-3p, hsa-miR-4478, hsa-miR-661,
hsa-let-7c-5p
